# acanthocytosis

Organism: Mus musculus
Source: Mouse Genome Informatics, Mammalian Phenotype annotations of single-gene genotypes

presence of erythrocytes characterized by multiple spiny (thorn-like) cytoplasmic projections

Genes whose perturbation gives this phenotype (13):
- Ahsp (alpha hemoglobin stabilizing protein): Ahsp<tm1Mjwe>/Ahsp<tm1Mjwe> PMID:12066189; Ahsp<tm1.1Mjwe>/Ahsp<tm1.1Mjwe> PMID:15545996; Ahsp<tm1Mjwe>/Ahsp<tm1Mjwe> PMID:15545996
- Ank1 (ankyrin 1, erythroid): Ank1<nb>/Ank1<nb> PMID:1832936
- Asl (argininosuccinate lyase): Asl<tm1Brle>/Asl<tm1Brle> PMID:22081021
- Fermt3 (fermitin family member 3): Fermt3<tm1.1Efp>/Fermt3<tm1.1Efp> PMID:24969775
- Hba (hemoglobin alpha chain complex): Hba<b2(th)>/Hba<+> PMID:430558; Hba<b3(th)>/Hba<+> PMID:430558
- Nckap1l (NCK associated protein 1 like): Nckap1l<m1Iri>/Nckap1l<m1Iri> PMID:19015308
- Nfe2l2 (nuclear factor, erythroid derived 2, like 2): Nfe2l2<tm1Ywk>/Nfe2l2<tm1Ywk> PMID:15210949
- Nmnat3 (nicotinamide nucleotide adenylyltransferase 3): Nmnat3<Gt(3020)Tgen>/Nmnat3<Gt(3020)Tgen> PMID:24739386
- Ppp1r15a (protein phosphatase 1, regulatory subunit 15A): Ppp1r15a<tm1.1Ajf>/Ppp1r15a<tm1.1Ajf> PMID:16478986
- Prkab1 (protein kinase, AMP-activated, beta 1 non-catalytic subunit): Prkab1<tm1b(KOMP)Wtsi>/Prkab1<tm1b(KOMP)Wtsi> PMID:27666489
- Sptb (spectrin beta, erythrocytic): Sptb<m1Jus>/Sptb<m1Jus>
- Ttc7 (tetratricopeptide repeat domain 7): Ttc7<fsn-Jic>/Ttc7<fsn-Jic> PMID:16093647
- Vps13a (vacuolar protein sorting 13A): Vps13a<tm1Asan>/Vps13a<tm1Asan> PMID:15686477

Identifier: MP:0010177
Synonyms: spiculated red blood cells; spike red blood cells; spikey erythrocytes; spur red blood cells
Parent terms: is a abnormal erythrocyte morphology
